# Oral mucosal blisters

Organism: Homo sapiens
Source: DisGeNET, all sources
Class: Sign or Symptom

Score 0.1 to 0.3 (12):
- COL7A1 (collagen type VII alpha 1 chain)
- COL17A1 (collagen type XVII alpha 1 chain)
- DSP (desmoplakin)
- ITGA6 (integrin subunit alpha 6)
- ITGB4 (integrin subunit beta 4)
- JUP (junction plakoglobin)
- KRT5 (keratin 5)
- KRT14 (keratin 14)
- LAMA3 (laminin subunit alpha 3)
- LAMB3 (laminin subunit beta 3)
- LAMC2 (laminin subunit gamma 2)
- PLEC (plectin)

UMLS: C0853945
